# familial juvenile hyperuricemic nephropathy 3

Organism: Homo sapiens
Source: Rat Genome Database disease ontology annotations
Evidence codes: IAGP association of genotype and phenotype

An autosomal dominant tubulointerstitial kidney disease characterized by high serum uric acid and chronic renal failure with autosomal dominant inheritance that has material basis in linkage to a 5.5 Mb region on chromosome 2p22.1-p21 between SNPs rs372139 and rs896986.

Genes annotated directly (1):
- HNF1B (HNF1 homeobox B): IAGP from ClinVar PMID:19639018

Identifier: DOID:0070732
Synonyms: familial juvenile hyperuricemia nephropathy-3; familial juvenile hyperuricemic nephropathy 3; HNFJ3; hyperuricemic nephropathy, familial juvenile type 3
Parent terms: is a autosomal dominant tubulointerstitial kidney disease
